Organism: Drosophila melanogaster
Source: Alliance of Genome Resources curated wild-type expression

Genes expressed here (8):
- Gr39a (Gustatory receptor 39a): (adult stage, in situ reporter); (adult stage, in situ reporter) PMID:21262465
- Gr5a (Gustatory receptor 5a): (adult stage, in situ reporter)
- Gr64e (Gustatory receptor 64e): (adult stage, in situ reporter) PMID:25702577; (adult stage, in situ reporter)
- Gr28a (Gustatory receptor 28a): (adult stage, in situ reporter) PMID:21262465; (adult stage, in situ reporter)
- Gr64f (Gustatory receptor 64f): (adult stage, in situ reporter)
- Ir94e (Ionotropic receptor 94e): (adult stage, in situ reporter) PMID:25123314
- Ir56d (Ionotropic receptor 56d): (adult stage, in situ reporter) PMID:25123314
- Gr61a (Gustatory receptor 61a): (adult stage, in situ reporter)

Structure: L-type sensillum L1
Most anterior L-type chemosensillum of the labellum, found in a relatively medial position (Hiroi et al., 2002).
Identifier: FBbt:00100069
Parent terms: is a large labellar taste bristle
